Organism: Homo sapiens
Source: Enrichr library BioPlex 2017
Set type: proteins that physically interact with the named protein or belong to its complex
Resource: http://bioplex.hms.harvard.edu/

Genes (11):
SNX1, CSNK2B, MLXIP, AMPD2, CSNK2A2, MLXIPL, MGA, CSPG5, CSNK2A1, BACH1, SNX5

Set: MLX
